Organism: Canis lupus familiaris
Source: Gene Ontology annotations
Aspect: biological process
Evidence codes: IBA biological aspect of ancestor; IEA electronic annotation

Genes annotated directly (3):
- XDH (xanthine dehydrogenase): involved in, IEA
- URAD (ureidoimidazoline (2-oxo-4-hydroxy-4-carboxy-5-) decarboxylase): involved in, IEA
- PNP (purine nucleoside phosphorylase): involved in, IBA

GO term: deoxyguanosine catabolic process
The chemical reactions and pathways resulting in the breakdown of deoxyguanosine, a nucleoside consisting of the base guanine and the sugar deoxyribose.
Identifier: GO:0006161
Synonyms: deoxyguanosine breakdown; deoxyguanosine catabolism; deoxyguanosine degradation
Parent terms: is a 2'-deoxyribonucleoside catabolic process; is a purine deoxyribonucleoside catabolic process
